GSEC (G-quadruplex forming sequence containing lncRNA)
Homo sapiens, LncTarD

Positively regulated targets (1):
- PFKFB3 (6-phosphofructo-2-kinase/fructose-2,6-biphosphatase 3): Sepsis, interact with mRNA, inflammatory response(+); PMID 34907156

Negatively regulated targets (1):
- DHX36 (DEAH-box helicase 36): Colon cancer, interact with protein, cell migration(+); PMID 27797375
